Organism: Homo sapiens
Source: Enrichr library Rummagene transcription factors
Set type: gene sets mined from supplementary tables of open-access papers
Resource: https://rummagene.com/

Genes (61):
- MYL9 (myosin light chain 9)
- FHL2 (four and a half LIM domains 2)
- CALD1 (caldesmon 1)
- NLRP1 (NLR family pyrin domain containing 1)
- FSCN1 (fascin actin-bundling protein 1)
- ADM (adrenomedullin)
- SDC4 (syndecan 4)
- CCN1 (cellular communication network factor 1)
- HOXC6 (homeobox C6)
- VIL1 (villin 1)
- FOSB (FosB proto-oncogene, AP-1 transcription factor subunit)
- EMP1 (epithelial membrane protein 1)
- CNN1 (calponin 1)
- ARHGDIG (Rho GDP dissociation inhibitor gamma)
- PLAC8 (placenta associated 8)
- DLGAP5 (DLG associated protein 5)
- CASP1 (caspase 1)
- SLC2A1 (solute carrier family 2 member 1)
- GBP2 (guanylate binding protein 2)
- GBP1 (guanylate binding protein 1)
- PTGS2 (prostaglandin-endoperoxide synthase 2)
- ULBP3 (UL16 binding protein 3)
- NRP1 (neuropilin 1)
- ACTG2 (actin gamma 2, smooth muscle)
- LDB2 (LIM domain binding 2)
- FOSL1 (FOS like 1, AP-1 transcription factor subunit)
- ATF3 (activating transcription factor 3)
- CORO1A (coronin 1A)
- TXNIP (thioredoxin interacting protein)
- KLF6 (KLF transcription factor 6)
- DUSP6 (dual specificity phosphatase 6)
- SLC40A1 (solute carrier family 40 member 1)
- GADD45G (growth arrest and DNA damage inducible gamma)
- CCDC80 (coiled-coil domain containing 80)
- KRT17 (keratin 17)
- EDN1 (endothelin 1)
- RSU1 (Ras suppressor protein 1)
- WWTR1 (WW domain containing transcription regulator 1)
- SLC9A1 (solute carrier family 9 member A1)
- GBP3 (guanylate binding protein 3)
- AOC3 (amine oxidase copper containing 3)
- CCN2 (cellular communication network factor 2)
- PLEKHG2 (pleckstrin homology and RhoGEF domain containing G2)
- CFL2 (cofilin 2)
- FGFR3 (fibroblast growth factor receptor 3)
- TTLL5 (tubulin tyrosine ligase like 5)
- ULBP2 (UL16 binding protein 2)
- POU2AF1 (POU class 2 homeobox associating factor 1)
- OAS2 (2'-5'-oligoadenylate synthetase 2)
- CLHC1 (clathrin heavy chain linker domain containing 1)
- ULBP1 (UL16 binding protein 1)
- HOXB5 (homeobox B5)
- LY9 (lymphocyte antigen 9)
- CDH11 (cadherin 11)
- ITGB1BP2 (integrin subunit beta 1 binding protein 2)
- SLC8A1 (solute carrier family 8 member A1)
- SERPINH1 (serpin family H member 1)
- ACTA2 (actin alpha 2, smooth muscle)
- VAV3 (vav guanine nucleotide exchange factor 3)
- ELF3 (E74 like ETS transcription factor 3)
- HSPA1B (heat shock protein family A (Hsp70) member 1B)

Gene set: PMC4677459-NIHMS65392-supplement-Dataset3.xlsx-SRF-Unnamed 2 SRF
Study: PMC4677459
